Organism: Homo sapiens
Source: Enrichr library Enrichr Users Contributed Lists 2020
Set type: gene lists contributed by users
Resource: https://maayanlab.cloud/Enrichr

Genes (49):
- ACBD3 (acyl-CoA binding domain containing 3)
- AFF2 (ALF transcription elongation factor 2)
- AKAP7 (A-kinase anchoring protein 7)
- ANKRD12 (ankyrin repeat domain 12)
- ARID1A (AT-rich interaction domain 1A)
- ATAD2B (ATPase family AAA domain containing 2B)
- BFAR (bifunctional apoptosis regulator)
- CCDC18 (coiled-coil domain containing 18)
- CCDC88A (coiled-coil and HOOK domain protein 88A)
- CDYL (chromodomain Y like)
- CELF2 (CUGBP Elav-like family member 2)
- CHD7 (chromodomain helicase DNA binding protein 7)
- CNTLN (centlein)
- DAB1 (DAB adaptor protein 1)
- DHX15 (DEAH-box helicase 15)
- DNAJC1 (DnaJ heat shock protein family (Hsp40) member C1)
- EEFSEC (eukaryotic elongation factor, selenocysteine-tRNA specific)
- EP300 (EP300 lysine acetyltransferase)
- EZH2 (enhancer of zeste 2 polycomb repressive complex 2 subunit)
- FIRRE (firre intergenic repeating RNA element)
- HIVEP1 (HIVEP zinc finger 1)
- JAKMIP2 (janus kinase and microtubule interacting protein 2)
- METTL9 (methyltransferase 9, His-X-His N1(pi)-histidine)
- MLLT3 (MLLT3 super elongation complex subunit)
- MPPED2 (metallophosphoesterase domain containing 2)
- MYT1L (myelin transcription factor 1 like)
- PABPN1 (poly(A) binding protein nuclear 1)
- PBRM1 (polybromo 1)
- PCDH19 (protocadherin 19)
- PLEKHA5 (pleckstrin homology domain containing A5)
- PWWP2A (PWWP domain containing 2A)
- RABEP1 (rabaptin, RAB GTPase binding effector protein 1)
- RERE (arginine-glutamic acid dipeptide repeats)
- RNF169 (ring finger protein 169)
- RTN4 (reticulon 4)
- RUNX1T1 (RUNX1 partner transcriptional co-repressor 1)
- SCAPER (S-phase cyclin A associated protein in the ER)
- SENP1 (SUMO specific peptidase 1)
- SETBP1 (SET binding protein 1)
- SHOC2 (SHOC2 leucine rich repeat scaffold protein)
- SMG6 (SMG6 nonsense mediated mRNA decay factor)
- STRBP (spermatid perinuclear RNA binding protein)
- TCF25 (TCF25 ribosome quality control complex subunit)
- TET3 (tet methylcytosine dioxygenase 3)
- TMEM161B (transmembrane protein 161B)
- UBN2 (ubinuclein 2)
- UNC79 (unc-79 subunit of NALCN channel complex)
- USP3 (ubiquitin specific peptidase 3)
- VCAN (versican)

Gene list: CircRNA in mouse developmental tissues
